PLA2G1B (Homo sapiens): relations recorded in MSigDB transcription factor motif sets

PLA2G1B has its expression controlled by DBP; FOXA1; GATA1; GATA3; LMO2.